Disease: Microphthalmia/Coloboma 10
Species: Homo sapiens
Database: Rat Genome Database disease ontology annotations
Identifier: DOID:9000743
Synonyms: isolated microphthalmia and/or coloboma 10; isolated microphthalmia with coloboma 10; MCOPCB10
Parent terms: is a Isolated Microphthalmia with Coloboma
Evidence codes: IAGP association of genotype and phenotype

Genes annotated directly (1):
- RBP4 (retinol binding protein 4): IAGP from OMIM; IAGP from ClinVar PMID:25741868
